Organism: Homo sapiens
Source: Enrichr library Reactome 2022
Set type: genes taking part in a curated pathway
Resource: https://reactome.org/download-data

Genes (44):
BLNK, CBL, CLSTN1, CRK, CRKL, CSF2, CSF2RA, CSF2RB, FYN, GAB2, GRB2, HCK, IL2, IL2RA, IL2RB, IL2RG, IL3, IL3RA, IL5, IL5RA, INPP5D, INPPL1, JAK1, JAK2, JAK3,
LYN, PIK3CA, PIK3CB, PIK3R1, PIK3R2, PIK3R3, PRKCA, PTPN11, PTPN6, RAPGEF1, SHC1, SOS1, STAT5A, STAT5B, SYK, TEC, VAV1, YES1, YWHAZ

Gene set: Interleukin-3, Interleukin-5 And GM-CSF Signaling R-HSA-512988
